COP1 (Homo sapiens): relations recorded in MSigDB transcription factor motif sets

COP1 has its expression controlled by ETV4; MAF; MYB; TFDP1.